Organism: Bos taurus
Source: Gene Ontology annotations
Aspect: biological process
Evidence codes: IBA biological aspect of ancestor; IEA electronic annotation; ISS sequence or structural similarity

Genes annotated directly (5):
- HSF1 (heat shock transcription factor 1): involved in, ISS
- MAPK7 (mitogen-activated protein kinase 7): involved in, IEA; ISS
- MEF2C (myocyte enhancer factor 2C): involved in, ISS
- YWHAE (tyrosine 3-monooxygenase/tryptophan 5-monooxygenase activation protein epsilon): involved in, ISS
- ZFP36 (ZFP36 ring finger protein): involved in, IEA; ISS

Genes annotated directly: involved in, IEA (53):
ATF2, CCR5, EDN1, IQGAP1, KSR1, KSR2, LOC101905399, LRRK2, MAP2K1, MAP2K2, MAP2K3, MAP2K4, MAP2K5, MAP3K10, MAP3K11, MAP3K15, MAP3K20, MAP3K21, MAP3K3, MAP3K4, MAP3K5, MAP3K6, MAP3K7, MAP3K8, MAP3K9,
MAP4K2, MAP4K3, MAP4K5, MAPK1, MAPK10, MAPK11, MAPK12, MAPK13, MAPK15, MAPK3, MAPK4, MAPK6, MAPK8, MAPK8IP1, MAPK8IP3, MAPK9, MAPKAPK3, NLK, PEA15, RAF1, RIPK2, SH3RF1, SMAD3, SPAG9, TAOK3,
TLR3, TLR7, ZFP36L2

Genes annotated directly: involved in, IBA (5):
MAP3K1 MAP2K6 MAP4K4 MAP3K14 MAP3K2

Genes annotated directly: involved in, ISS; IEA (4):
MYC, PABPN1, POU4F2, SCG2

Further genes annotated to more specific terms (16):
- MAP3K13 (mitogen-activated protein kinase kinase kinase 13)
- DAXX (death domain associated protein)
- MAP2K7 (mitogen-activated protein kinase kinase 7)
- MAPK8IP2 (mitogen-activated protein kinase 8 interacting protein 2)
- MAP4K1 (mitogen-activated protein kinase kinase kinase kinase 1)
- WNT5A (Wnt family member 5A)
- FGF23 (fibroblast growth factor 23)
- CTSH (cathepsin H)
- WNK4 (WNK lysine deficient protein kinase 4)
- JUN (Jun proto-oncogene, AP-1 transcription factor subunit)
- MAP3K12 (mitogen-activated protein kinase kinase kinase 12)
- MAPK14 (mitogen-activated protein kinase 14)
- FGF10 (fibroblast growth factor 10)
- HTR2B (5-hydroxytryptamine receptor 2B)
- CASR (calcium sensing receptor)
- TAOK2 (TAO kinase 2)

GO term: MAPK cascade
An intracellular protein kinase cascade containing at least a MAP kinase (MAPK). It starts with the activation of a MAP3K, and the consecutive activation of a MPK2K and a MAPK. The cascade can also contain an additional tier: the upstream MAP4K. The kinases in each tier phosphorylate and activate the kinase in the downstream tier to transmit a signal within a cell.
Identifier: GO:0000165
Synonyms: MAP kinase cascade; MAP kinase kinase kinase cascade; MAPK signal transduction; MAPKKK cascade; mitogen-activated protein kinase cascade
Parent terms: is a intracellular signaling cassette
Child terms with annotated genes: JNK cascade (21); p38MAPK cascade (7); stress-activated MAPK cascade (6); ERK1 and ERK2 cascade (8)
